# ZNF787 (zinc finger protein 787)

Organism: Homo sapiens
Source: ChEA3 tissue library, lung
Content: genes co-expressed with the factor in samples of this tissue

Co-expressed genes (300):
ZNF865, SCAF1, U2AF2, PPP6R1, SLC25A10, NR2F6, KLF16, ISOC2, SLC2A4RG, GIPC1, TRMT61A, TRAF7, ESRRA, TRIM28, CNOT3, PES1, ZNF768, PPP1R14B, ZNF598, MRPL12, MGAT4B, IRAK1, MBOAT7, CENPB, NAT14,
FBXL19, RPUSD1, PCNX3, CLUH, BOP1, SCRIB, DLST, AXIN1, UBALD1, PRPF19, RABL6, RAB35, HSF1, DDX54, SOX12, TNNT1, GJD3, KRT7, KRT18, AHCY, EIF5A, TSEN34, NELFB, LONP1, RPS6KA4,
AKT1S1, POLRMT, ALYREF, CAPN15, VARS1, IFRD2, NACC1, MYPOP, ZNF205, REPIN1, KLC2, CORO1B, ATAD3A, TTLL12, ECI1, C8orf82, MLST8, HSPBP1, SLC4A2, TRAP1, ZMYND19, PELP1, KRT8, ABHD16B, EEF1A2,
SACK1H, TMEM250, SLC52A2, LRRC59, ZNF628, PKP3, PTBP1, SENP3, MISP, TMEM184B, ABTB2, ADISSP, PRR22, SPINDOC, DBNDD1, HNRNPUL2-BSCL2, AP3D1, SLC25A22, CCDC86, DVL1, TELO2, TBL3, KLK6, USP5, SART1,
CARM1, CANT1, POLD1, RECQL4, BCAN, TRIP6, SNRPA, FAM131C, PRMT1, AP1S1, LAS1L, PDF, GPS1, PLCB3, ATIC, MRGBP, CPTP, ZNF777, ZNF784, NME2, PANX2, CDT1, INTS1, TMEM238, YDJC,
MEX3D, VGLL1, ANKRD2, EPN1, TEDC2, MEN1, ZNF282, IER5L, RPL8, SSRP1, RCC1L, SLC1A5, SLC33A2, PYCR1, SF3A2, SLC5A6, RAVER1, SAPCD2, TMEM54, PTGES2, TPRN, NIPSNAP1, PLK1, LMNB2, TSPAN17,
HNRNPAB, LRFN4, TCF3, SRMS, TSSK5P, SHMT2, SMYD5, YKT6, BCL9L, TPD52L2, RPL28, HDGF, GPRIN1, COASY, AHSA1, PTPRH, MYBL2, TNFRSF12A, PKN1, G6PD, TKT, HGS, DYNC2I2, EMD, MRPS34,
ZBTB12, WNT7B, FIZ1, PPP1R16A, LARP1, DNAAF5, MAZ, ETV4, SLC29A2, RAB15, ATXN7L3, RANGAP1, CDCA5, SSH3, SMARCB1, STRN4, TAF6L, IPO4, RPS5, LSM14B, EIF3B, BAG6, RP11-757F18.3, PPM1G, ZNF48,
LRRC20, RPLP0, DUS1L, ADRM1, SIRT6, PIK3R2, CHERP, SACK1G, BAIAP2L2, CIZ1, PAK4, MACROD1, LRRC42, CDC34, FBL, CCT7, PVR, GMEB2, KREMEN2, GCN1, TSR3, RNF40, CTDNEP1, PAQR4, MROH6,
SGTA, FBRSL1, LASP1, PTPA, PABPC4, PPP2R1A, MLF2, MAP2K2, TCOF1, TCFL5, AGRN, PRR12, QSOX2, CTXN1, BTBD2, LRRC45, NSUN2, BYSL, TK1, ENTR1, MDH2, RPS2, CTU2, CBX8, KHSRP,
POC1A, THEM6, YTHDF1, FSCN1, STIP1, UBE2S, CDC42EP1, B3GNT3, SAMD1, MZT2B, INHBB, SBK3, KEAP1, KRT80, SMARCD1, MAP3K10, TOR4A, PTMS, EPOP, ERF, CDC37, RPP25, NUP62, FAAP100, SLC35F3,
MICALL1, TWNK, EIF4G1, THAP4, WIZ, DHX34, GNB2, SCYL1, ACTN4, NPM3, ARHGAP39, CHMP4B, HNRNPL, AP2A1, TARBP2, SLC27A4, TARS1, AIFM1, HMGA1, NHSL3, PFKP, OR1F1, CHCHD2, HIRA, ZNF512B
